Organism: Gallus gallus
Source: Gene Ontology annotations
Aspect: molecular function
Evidence codes: IBA biological aspect of ancestor; IEA electronic annotation; ISS sequence or structural similarity

Genes annotated directly (1):
- ERAL1: enables, IBA; IEA; ISS

Genes annotated directly: enables, IEA (16):
IMP3 IMP4 RPF1 RPL23A FASTKD2 RPL9 BRIX1 MRPS6 MRPL20 FASTKD5 GTPBP10 RBFA RCC1L PTCD1 DDX28 SBDS

Genes annotated directly: enables, IEA; IBA (4):
MRPL16, PTCD3, RPF2, LOC107051197

Genes annotated directly: enables, IBA (4):
DIEXF, EMG1, MRPS7, NOL12

Further genes annotated to more specific terms (18):
- RPUSD4 (RNA pseudouridylate synthase domain containing 4)
- MDM2 (MDM2 proto-oncogene)
- NSUN4 (NOP2/Sun RNA methyltransferase family member 4)
- RPL12 (ribosomal protein L12)
- RRS1 (ribosome biogenesis regulator homolog)
- BOP1 (block of proliferation 1)
- TST (thiosulfate sulfurtransferase)
- MRPS18A (mitochondrial ribosomal protein S18A)
- RPL23 (ribosomal protein L23)
- RPLP0 (ribosomal protein lateral stalk subunit P0)
- MRPS18C (mitochondrial ribosomal protein S18C)
- UTP23 (UTP23, small subunit processome component)
- RPL5 (ribosomal protein L5)
- PTRF (polymerase I and transcript release factor)
- GLTSCR2 (glioma tumor suppressor candidate region gene 2)
- PES1 (pescadillo ribosomal biogenesis factor 1)
- GTF3A (general transcription factor IIIA)
- DDX55 (DEAD-box helicase 55)

GO term: rRNA binding
Binding to a ribosomal RNA.
Identifier: GO:0019843
Parent terms: is a RNA binding
Child terms with annotated genes: 5S rRNA binding (7); rRNA primary transcript binding (3); large ribosomal subunit rRNA binding (8); small ribosomal subunit rRNA binding (4)
